GO term: tricarboxylate secondary active transmembrane transporter activity
Species: Rattus norvegicus
Database: Gene Ontology annotations
Description: Enables the transfer of tricarboxylate from one side of a membrane to the other, up its concentration gradient. The transporter binds the solute and undergoes a series of conformational changes. Transport works equally well in either direction and is driven by a chemiosmotic source of energy. Secondary active transporters include symporters and antiporters.
Identifier: GO:0005371
Synonyms: tricarboxylate carrier activity
Parent terms: is a tricarboxylic acid transmembrane transporter activity; is a secondary active transmembrane transporter activity
Child terms with annotated genes: citrate secondary active transmembrane transporter activity (1)
Aspect: molecular function
Evidence codes: TAS traceable author statement

Genes annotated directly (1):
- Sfxn3 (sideroflexin 3): enables, TAS PMID:12008022

Further genes annotated to more specific terms (1):
- Slc25a1 (solute carrier family 25 member 1)
